Set: anterior axial hypoblast
Species: Danio rerio
Database: FishEnrichr library Anatomy GeneRIF
Set type: genes linked to the term through PubMed papers that mention both

Genes (14):
bmp2b calcr cyp26a1 fzd2 fzd9b her1 msgn1 ncln nomo snai1a snai1b tbx16 tbx6 wnt8a
